Organism: Homo sapiens
Source: Gene Ontology annotations
Aspect: biological process
Evidence codes: IEA electronic annotation; ISS sequence or structural similarity

Genes annotated directly (2):
- ABCA5 (ATP binding cassette subfamily A member 5): involved in, ISS; IEA
- LRP1 (LDL receptor related protein 1): involved in, ISS

GO term: positive regulation of reverse cholesterol transport
Any process that activates or increases the frequency, rate or extent of reverse cholesterol transport.
Identifier: GO:1903064
Synonyms: up regulation of reverse cholesterol transport; up-regulation of reverse cholesterol transport; upregulation of reverse cholesterol transport
Parent terms: is a positive regulation of cholesterol transport; is a regulation of reverse cholesterol transport
Regulates: positively regulates reverse cholesterol transport
